# Congenital Abnormalities

Organism: Homo sapiens
Source: Harmonizome dataset HuGE Navigator Gene-Phenotype Associations
Set type: phenotype
Association: gene-phenotype associations by automated GWAS curation
Measurement: genetic association by text-mining

Genes (29):
- HOXA2 (homeobox A2)
- FOXE1 (forkhead box E1)
- MTHFR (methylenetetrahydrofolate reductase)
- APOE (apolipoprotein E)
- LHX1 (LIM homeobox 1)
- ITGA8 (integrin subunit alpha 8)
- BMP5 (bone morphogenetic protein 5)
- GSTM1 (glutathione S-transferase mu 1)
- GREM1 (gremlin 1, DAN family BMP antagonist)
- HOXD11 (homeobox D11)
- CFTR (CF transmembrane conductance regulator)
- CYP1A1 (cytochrome P450 family 1 subfamily A member 1)
- FREM1 (FRAS1 related extracellular matrix 1)
- FRAS1 (Fraser extracellular matrix complex subunit 1)
- GDNF (glial cell derived neurotrophic factor)
- MTR (5-methyltetrahydrofolate-homocysteine methyltransferase)
- TBX6 (T-box transcription factor 6)
- GSTT1 (glutathione S-transferase theta 1)
- GSTP1 (glutathione S-transferase pi 1)
- NAT1 (N-acetyltransferase 1)
- WNT9B (Wnt family member 9B)
- TCN2 (transcobalamin 2)
- GRIP1 (glutamate receptor interacting protein 1)
- NAT2 (N-acetyltransferase 2)
- GSC (goosecoid homeobox)
- HOXA11 (homeobox A11)
- MTRR (5-methyltetrahydrofolate-homocysteine methyltransferase reductase)
- FREM2 (FRAS1 related extracellular matrix 2)
- RET (ret proto-oncogene)
